Organism: Homo sapiens
Source: miEAA, miRPathDB GO Cellular component mature

microRNAs (11):
hsa-miR-10b-5p hsa-miR-126-3p hsa-miR-181b-5p hsa-miR-186-5p hsa-miR-200b-3p hsa-miR-200c-3p hsa-miR-29c-3p hsa-miR-30a-5p hsa-miR-34a-5p hsa-miR-548as-3p hsa-miR-92a-3p

microRNA set: euchromatin
